cyclic threonylcarbamoyladenosine biosynthetic process
Saccharomyces cerevisiae S288C, Gene Ontology annotations

The chemical reactions and pathways resulting in the formation of cyclic threonylcarbamoyladenosine, a modified nucleoside found in some tRNA molecules.

Identifier: GO:0061504
Parent terms: is a tRNA modification
Aspect: biological process
Evidence codes: IBA biological aspect of ancestor; IMP mutant phenotype

Genes annotated directly (2):
- TCD1 (tRNA threonylcarbamoyladenosine dehydratase): involved in, IMP PMID:23242255; IBA
- TCD2 (tRNA threonylcarbamoyladenosine dehydratase): involved in, IMP PMID:23242255; IBA
